GO term: positive regulation of lipopolysaccharide-mediated signaling pathway
Species: Mus musculus
Database: Gene Ontology annotations
Description: Any process that activates or increases the frequency, rate or extent of signaling in response to detection of lipopolysaccharide.
Identifier: GO:0031666
Synonyms: positive regulation of lipopolysaccharide-mediated signalling pathway; positive regulation of LPS-mediated signaling pathway; up regulation of lipopolysaccharide-mediated signaling pathway; up-regulation of lipopolysaccharide-mediated signaling pathway; upregulation of lipopolysaccharide-mediated signaling pathway
Parent terms: is a positive regulation of response to biotic stimulus; is a positive regulation of signal transduction; is a regulation of lipopolysaccharide-mediated signaling pathway; is a positive regulation of response to external stimulus
Regulates: positively regulates lipopolysaccharide-mediated signaling pathway
Aspect: biological process
Evidence codes: IBA biological aspect of ancestor; IDA direct assay; IEA electronic annotation; IGI genetic interaction; IMP mutant phenotype; ISO sequence orthology; ISS sequence or structural similarity

Genes annotated directly (11):
- Bmp6 (bone morphogenetic protein 6): involved in, IMP PMID:19252488
- Cd14 (CD14 antigen): involved in, IMP PMID:24380872
- Cd180 (CD180 antigen): acts upstream of or within, IGI with Ly86 (positively regulates lipopolysaccharide-mediated signaling pathway) PMID:10880523; IGI with Tlr4 (positively regulates lipopolysaccharide-mediated signaling pathway) PMID:10880523; ISO PMID:10880523 | involved in, IBA; IEA
- Ly86 (lymphocyte antigen 86): acts upstream of or within, IDA (positively regulates lipopolysaccharide-mediated signaling pathway) PMID:10880523; IGI with Cd180 (positively regulates lipopolysaccharide-mediated signaling pathway) PMID:10880523; IGI with Tlr4 (positively regulates lipopolysaccharide-mediated signaling pathway) PMID:10880523; ISO PMID:10880523 | involved in, IBA
- Ly96 (lymphocyte antigen 96): acts upstream of or within, IDA (positively regulates lipopolysaccharide-mediated signaling pathway) PMID:10880523; IGI with Cd180 (positively regulates lipopolysaccharide-mediated signaling pathway) PMID:10880523; IGI with Tlr4 (positively regulates lipopolysaccharide-mediated signaling pathway) PMID:10880523; ISO PMID:10880523 | involved in, IBA
- Mif (macrophage migration inhibitory factor (glycosylation-inhibiting factor)): involved in, IMP PMID:11756671
- Prkca (protein kinase C, alpha): involved in, ISS; ISO
- Ptpn11 (protein tyrosine phosphatase, non-receptor type 11): involved in, IMP (occurs in macrophage) PMID:17954568
- Sash1 (SAM and SH3 domain containing 1): acts upstream of or within, ISO PMID:23776175
- Scimp (SLP adaptor and CSK interacting membrane protein): involved in, IDA PMID:28098138; IBA
- Traf6 (TNF receptor-associated factor 6): involved in, IMP PMID:10215628
